Organism: Homo sapiens
Source: Harmonizome dataset DrugBank Drug Targets
Set type: drug
Association: protein-drug associations by manual literature curation
Measurement: association by literature curation

Genes (26):
- ABCB11 (ATP binding cassette subfamily B member 11)
- ABCC1 (ATP binding cassette subfamily C member 1 (ABCC1 blood group))
- ABCC10 (ATP binding cassette subfamily C member 10)
- ABCC11 (ATP binding cassette subfamily C member 11)
- ABCC2 (ATP binding cassette subfamily C member 2)
- ABCC3 (ATP binding cassette subfamily C member 3)
- ABCC4 (ATP binding cassette subfamily C member 4 (PEL blood group))
- ABCG2 (ATP binding cassette subfamily G member 2 (JR blood group))
- CEL (carboxyl ester lipase)
- FABP6 (fatty acid binding protein 6)
- SLC10A1 (solute carrier family 10 member 1)
- SLC10A2 (solute carrier family 10 member 2)
- SLC16A1 (solute carrier family 16 member 1)
- SLC22A1 (solute carrier family 22 member 1)
- SLC22A6 (solute carrier family 22 member 6)
- SLC22A8 (solute carrier family 22 member 8)
- SLC51A (solute carrier family 51 member A)
- SLC51B (SLC51 subunit beta)
- SLC7A11 (solute carrier family 7 member 11)
- SLCO1A2 (solute carrier organic anion transporter family member 1A2)
- SLCO1B1 (solute carrier organic anion transporter family member 1B1)
- SLCO1B3 (solute carrier organic anion transporter family member 1B3)
- SLCO1C1 (solute carrier organic anion transporter family member 1C1)
- SLCO2B1 (solute carrier organic anion transporter family member 2B1)
- SLCO3A1 (solute carrier organic anion transporter family member 3A1)
- SLCO4A1 (solute carrier organic anion transporter family member 4A1)

Gene list: Taurocholic Acid
A bile acid taurine conjugate of cholic acid that usually occurs as the sodium salt of bile in mammals. (Chemical Entities of Biological Interest Ontology, CHEBI_28865)
Link: http://www.drugbank.ca/drugs/DB04348
